# IL36B

Organism: Homo sapiens
Source: miEAA, miRTarBase mature

microRNAs (4):
hsa-miR-4732-5p hsa-miR-508-3p hsa-miR-6716-5p hsa-miR-6832-5p
